Organism: Rattus norvegicus
Source: Gene Ontology annotations
Aspect: biological process
Evidence codes: ISO sequence orthology

Genes annotated directly (1):
- Shmt1 (serine hydroxymethyltransferase 1): involved in, ISO

GO term: cellular response to tetrahydrofolate
Any process that results in a change in state or activity of a cell (in terms of movement, secretion, enzyme production, gene expression, etc.) as a result of a tetrahydrofolate stimulus.
Identifier: GO:1904482
Parent terms: is a cellular response to nitrogen compound; is a cellular response to oxygen-containing compound; is a response to tetrahydrofolate
